Organism: Caenorhabditis elegans
Source: WormEnrichr library Phenotypes WormBase 2018
Set type: genes associated with a phenotype

Genes (51):
- par-3 (PDZ domain-containing protein;Partitioning defective protein 3)
- let-70 (Ubiquitin-conjugating enzyme E2 2)
- emo-5
- ect-2 (Protein ECT2)
- rme-2 (EGF-like domain-containing protein)
- emo-6
- emo-3
- puf-5 (Pumilio domain-containing protein 5)
- sti-1 (Stress-induced-phosphoprotein 1)
- tiar-1 (Cytotoxic granule-associated RNA binding protein tiar-1;RRM domain-containing protein)
- puf-6 (Pumilio domain-containing protein 6)
- dss-1 (putative 26S proteasome complex subunit dss-1)
- dcr-1 (Death-promoting deoxyribonuclease)
- mdf-2 (HORMA domain-containing protein;Mitotic spindle assembly checkpoint protein MAD2A)
- nhr-6 (Nuclear hormone receptor family member nhr-6)
- itr-1 (Inositol 1,4,5-trisphosphate receptor itr-1)
- emo-4
- gdi-1 (Rab GDP dissociation inhibitor)
- drh-3 (Helicase ATP-binding domain-containing protein)
- rho-1 (Ras-like GTP-binding protein rhoA)
- pyp-1 (Inorganic pyrophosphatase 1)
- ceh-18 (Homeobox protein ceh-18;POU domain protein)
- lin-54 (CRC domain-containing protein;Protein lin-54)
- plc-3 (1-phosphatidylinositol 4,5-bisphosphate phosphodiesterase gamma plc-3)
- pat-10 (EF-hand domain-containing protein)
- kgb-1 (GLH-binding kinase 1)
- hsp-90 (Heat shock protein 90)
- fli-1 (Protein flightless-1 homolog)
- puf-7 (Pumilio domain-containing protein 7)
- stim-1 (Stromal interaction molecule 1)
- dlg-1 (Disks large homolog 1)
- lin-9 (Protein lin-9)
- mdf-1 (uncharacterized protein)
- cki-1 (Cyclin-dependent kinase inhibitor 1)
- let-23 (Receptor tyrosine-protein kinase let-23;receptor protein-tyrosine kinase)
- snr-2 (putative small nuclear ribonucleoprotein-associated protein B)
- vha-8 (V-type proton ATPase subunit E)
- hpl-2 (Chromobox protein homolog hpl-2)
- emb-30 (Abnormal embryogenesis protein 30)
- plc-1 (1-phosphatidylinositol 4,5-bisphosphate phosphodiesterase epsilon-1;Phosphoinositide phospholipase C)
- lev-11 (Levamisole resistant protein 11;Tropomyosin;Tropomyosin isoforms a/b/d/f;Tropomyosin isoforms c/e)
- vab-3 (Paired box protein 6 homolog)
- emo-2
- srpa-72 (Signal recognition particle subunit SRP72)
- mrpl-45 (Large ribosomal subunit protein mL45)
- ten-1 (EGF-like domain-containing protein;Teneurin-1;Tox-GHH domain-containing protein)
- mpk-1 (Mitogen-activated protein kinase mpk-1)
- spdl-1 (Spindly-like protein spdl-1)
- let-413 (PDZ domain-containing protein;Protein Scribble homolog let-413)
- vav-1 (Protein vav;Protein vav-1)
- puf-10 (pseudo)

Gene set: endomitotic oocytes WBPhenotype:0000668
